brip1
Homo sapiens, Harmonizome dataset GeneRIF Biological Term Annotations

BRCA1 interacting protein C-terminal helicase 1. The protein encoded by this gene is a member of the RecQ DEAH helicase family and interacts with the BRCT repeats of breast cancer, type 1 (BRCA1). The bound complex is important in the normal double-strand break repair function of breast cancer, type 1 (BRCA1). This gene may be a target of germline cancer-inducing mutations. [provided by RefSeq, Jul 2008] (NCBI Entrez Gene Database, 83990)

Set type: biological term
Association: gene-biological term associations from literature-supported statements describing functions of genes
Measurement: association by literature curation

Genes (9):
ATM, BRCA1, BRIP1, CHEK2, E2F1, FANCD2, FOXM1, PALB2, RAD51
